ribonucleoside binding
Xenopus laevis, Gene Ontology annotations

Binding to a ribonucleoside, a compound consisting of a purine or pyrimidine nitrogenous base linked to ribose.

Identifier: GO:0032549
Parent terms: is a nucleoside binding
Aspect: molecular function
Evidence codes: IEA electronic annotation

Genes annotated directly (3):
- polr1b.L (polymerase (RNA) I polypeptide B L homeolog): enables, IEA
- polr2b.S (polymerase (RNA) II (DNA directed) polypeptide B, 140kDa S homeolog): enables, IEA
- polr3b.S (polymerase (RNA) III (DNA directed) polypeptide B S homeolog): enables, IEA
